# HEY2 (hes related family bHLH transcription factor with YRPW motif 2)

Organism: Homo sapiens
Source: ChEA3 tissue library, prostate
Content: genes co-expressed with the factor in samples of this tissue

Co-expressed genes (300):
DEFA3, KCNK17, DLX5, DEFA4, DEFA1B, CIMIP2B, COL1A2, TRIM50, AF186192.5, FGF17, GPIHBP1, DLX6, CA1, CAMP, DEFA1, NME8, RP3-395C13.1, CLEC5A, COL11A2, WDR86, PRSS35, SIT1, SOX17, PCOLCE, SPP1,
IGKV5-2, LVRN, ADAMDEC1, RPL23AP84, CRYGN, GYPB, FHL5, GTF2A1L, RP1-13D10.2, CLDN22, CCDC152, CRIP3, CTC-451A6.5, TRBV28, AC083822.2, RAMP3, NKX6-3, AC004945.1, RP11-365F18.1, AC005682.6, RP11-541E12.1, AC008592.3, SPARC, CD14, CD36,
DEFT1P, AIF1, RP11-359H3.1, MEGF10, CLPSL1, CCN4, RP11-43P8.2, PRPH2, RP11-148O7.2, TRBJ2-3, AC010731.6, RP11-87N24.1, TRBV7-7, RP5-1003J2.4, CFAP144P2, RP11-492M19.3, IGKV3D-11, AC100821.1, MTCO1P5, AC093166.1, AC013429.4, TRH, YR211F11.2, IGKV2D-30, KB-1073A2.1,
MAPRE1P3, TRGJP1, OR6K5P, TRGVA, RP13-347D8.7, MTCO1P29, RP11-12N13.1, RP11-790J24.2, CTD-2278B20.1, TRBV7-8, RPL7L1P8, OR2A5, PRL, BOLA2P3, RP11-132M7.2, CTD-2182N23.1, RP11-274B21.5, CTD-2290C23.1, LRRIQ4, APOM, RP1-153P14.3, DEFA8P, AC024162.2, HMGB1P17, MRPL9P1,
HTR3C, CICP10, RP11-578O24.2, RP11-53M11.5, RP1-66H9.1, RP3-329A5.1, RP5-1047A19.6, ARL4AP2, MTCO1P8, TUBB3P1, TSPO2, RP11-311H10.7, MTND4P8, RHAG, TERF1P5, TPT1P5, KRT8P30, RP11-208G20.3, RPL36AP29, BOLA3P4, HK3, AC005237.2, MEPE, SPCS2P3, TRPC7,
HCRTR2, TIMD4, AC093084.1, PHKG1P2, CTA-313A17.5, LYPD2, RP11-350G8.4, EIF4BP4, RP11-552E4.3, POM121L4P, HTR1E, RP11-241J12.1, RP4-778K6.1, RP11-467H10.1, RPSAP43, OPN1SW, AC072052.7, RP11-62G11.1, SLC6A18, RP11-458I4.2, ENPP2, FAUP2, NDUFB4P1, RP11-802O23.4, RP11-485M7.1,
TRGVB, GPR20, UNC5CL, MCCD1, RPS3AP14, RP11-220I1.4, AC008264.4, DOK2, DNAJC19P8, ATP6V1G2, RP11-480N24.4, EPO, RP11-1396O13.1, UGT3A2, RP3-382I10.3, RP11-357G3.2, AC011380.8, MRPL42P2, AC004840.8, CTB-152G17.5, SPACDR, KLF4P1, TRBV6-5, RP11-402L5.2, AC009014.3,
ENPP7P11, OR7E100P, PGAM1P6, HMGN2P24, AGER, RPS23P9, PRRT4, RP11-674E16.1, FRMD1, RP11-678D18.1, HNRNPA1P22, C2orf78, AC125634.1, OR7E125P, PCARE, OR7E154P, RP11-12D24.6, RPS14P4, PILRA, AC004985.12, GPSM3, RP11-392O18.2, RPSAP47, AC010468.1, RP11-532F6.2,
RP11-346C16.1, RP11-844G16.1, MICD, CTC-224D3.1, MEOX2, RP11-193I22.2, TREM2, ANKRD66, LRRC15, NEUROG2, GFRA2, KEL, IGKV1D-12, ITLN1, GIMAP8, RPL29P19, RBM22P4, PCDH12, CCT7P1, DPT, GZMK, RP11-346C16.2, IGKV2-38, TRIM10, RP5-933K21.2,
BNIP3P11, IBSP, RP1-199J3.5, RP11-974F13.1, AL772307.1, FNDC1, NCF1C, CCL26, RPS26P21, RP11-374M1.9, RP1-302G2.5, RP11-521C10.1, PGM5P4, TREML2, RP11-116B13.1, RP3-418A9.3, PKD1L1, RP3-340B19.2, RIPPLY2, RP4-744I24.4, SNRPCP3, AOAH, LAGE3P1, RP11-588L15.1, SPDYE17,
PPP1R2B, PKMP3, PTPRD, RP11-374M1.11, HOXA10-HOXA9, GNRH1, CYP21A2, ENPP1, GPR150, RP5-966M1.5, OTOF, PDLIM1P4, RP11-652G5.2, TMEM176A, PAQR9, CPNE5, RPL12P25, LTO1P1, RP11-333E13.2, AL121657.4, FCER1G, RP11-265B8.5, LY6H, GIMAP6, COL21A1,
LUZP6, GTF2IRD1P1, GZMA, APLNR, RP11-20L24.1, OR2S1P, SLC22A16, TRGV6, AC023271.1, OR2A13P, PRRT1, TREML3P, RP11-71H17.1, CETN4P, LRRC73, CLPS, RP11-17P16.2, HBB, ZBTB8OSP1, RP11-432B6.1, RP1-97D16.1, RP11-154P18.2, RP11-12A2.1, SPATA9, LAMTOR4
